Organism: Candida albicans SC5314
Source: Gene Ontology annotations
Aspect: cellular component
Evidence codes: IBA biological aspect of ancestor

Genes annotated directly: part of, IBA (18):
CAALFM_C108890CA, SMX2, YSF3, SMD1, SMX4, CAALFM_C502810WA, SNP1, CAALFM_CR10060WA, CAALFM_C206650CA, SNU13, SNP3, SMD2, SME1, CAALFM_C104120CA, CAALFM_C105220CA, CAALFM_C206790WA, SMD3, FGR16

GO term: precatalytic spliceosome
A spliceosomal complex that is formed by the recruitment of a preassembled U5-containing tri-snRNP to the prespliceosome. Although all 5 snRNPs are present, the precatalytic spliceosome is catalytically inactive. The precatalytic spliceosome includes many proteins in addition to those found in the associated snRNPs.
Identifier: GO:0071011
Parent terms: is a spliceosomal complex
